GO term: inositol-1,4,5-trisphosphate 3-kinase activity
Species: Caenorhabditis elegans
Database: Gene Ontology annotations
Description: Catalysis of the reaction: 1D-myo-inositol 1,4,5-trisphosphate + ATP = 1D-myo-inositol 1,3,4,5-tetrakisphosphate + ADP + H+.
Identifier: GO:0008440
Parent terms: is a inositol trisphosphate kinase activity
Aspect: molecular function
Evidence codes: EXP inferred from experiment; IBA biological aspect of ancestor; IEA electronic annotation

Genes annotated directly (2):
- lfe-2 (Inositol-trisphosphate 3-kinase homolog): enables, EXP PMID:9491893; IEA
- ipmk-1 (Kinase): enables, IBA
